Organism: Homo sapiens
Source: miEAA, miRTarBase mature

microRNAs (14):
hsa-miR-1247-3p hsa-miR-129-5p hsa-miR-1538 hsa-miR-3184-5p hsa-miR-339-5p hsa-miR-423-5p hsa-miR-4632-3p hsa-miR-4745-3p hsa-miR-4779 hsa-miR-6077 hsa-miR-6753-5p hsa-miR-6825-5p hsa-miR-7106-5p hsa-miR-765

microRNA set: BRSK1
